Module: mitotic cell cycle in stimulated CD4 T cells (M4.11)
Species: Homo sapiens
Database: Blood transcription modules (Li and others, 2014)

Genes (12):
- AURKB (aurora kinase B)
- CCNA2 (cyclin A2)
- CDCA3 (cell division cycle associated 3)
- CYB5B (cytochrome b5 type B)
- HASPIN (histone H3 associated protein kinase)
- MELK (maternal embryonic leucine zipper kinase)
- RAD51C (RAD51 paralog C)
- RAD54L (RAD54 like)
- SPDL1 (spindle apparatus coiled-coil protein 1)
- STMN1 (stathmin 1)
- SUV39H1 (SUV39H1 histone lysine methyltransferase)
- TK1 (thymidine kinase 1)
